B7 translation initiation codon region messenger RNA (CD80 mRNA)
Therapeutic Target Database, literature-reported target

Gene: CD80
Synonyms: T-lymphocyte activation antigen CD80 (mRNA); LAB7 (mRNA); CTLA-4 counter-receptor B7.1 (mRNA); CD28LG1 (mRNA); CD28LG (mRNA); BB1 (mRNA); B7 (mRNA); Activation B7-1 antigen (mRNA)
Class: mRNA target
Function: T-cell proliferation and cytokine production is induced by the binding of CD28, binding to CTLA-4 has opposite effects and inhibits T-cell activation. Involved in the costimulatory signal essential for T-lymphocyte activation.

Drugs by highest clinical status
Investigative: ISIS 13805; ISIS 13812
